combined oxidative phosphorylation deficiency 40
Saccharomyces cerevisiae S288C, Alliance of Genome Resources disease annotations

A combined oxidative phosphorylation deficiency that has material basis in homozygous or compound heterozygous mutation in the QRSL1 gene on chromosome 6q21.

Identifier: DOID:0112117
Synonyms: COXPD40; QRSL1-related COXPD; QRSL1-RELATED DISORDER
Parent terms: is a autosomal recessive disease; is a combined oxidative phosphorylation deficiency
Evidence codes: IEA electronic annotation

Associated genes (1):
- HER2 (glutamyl-tRNA(Gln) amidotransferase subunit HER2): implicated via orthology, IEA based on QRSL1 (Hsa)
